# glutamatergic synapse

Organism: Homo sapiens
Source: miEAA, miRPathDB GO Cellular component mature

microRNAs (10):
hsa-miR-1343-5p hsa-miR-145-5p hsa-miR-200a-3p hsa-miR-200c-3p hsa-miR-222-3p hsa-miR-30c-5p hsa-miR-3662 hsa-miR-448 hsa-miR-744-5p hsa-miR-939-5p
